gnb1
Homo sapiens, Harmonizome dataset GeneRIF Biological Term Annotations

guanine nucleotide binding protein (G protein), beta polypeptide 1. Heterotrimeric guanine nucleotide-binding proteins (G proteins), which integrate signals between receptors and effector proteins, are composed of an alpha, a beta, and a gamma subunit. These subunits are encoded by families of related genes. This gene encodes a beta subunit. Beta subunits are important regulators of alpha subunits, as well as of certain signal transduction receptors and effectors. Alternative splicing results in multiple transcript variants. [provided by RefSeq, Sep 2013] (NCBI Entrez Gene Database, 2782)

Set type: biological term
Association: gene-biological term associations from literature-supported statements describing functions of genes
Measurement: association by literature curation

Genes (3):
- GNB1 (G protein subunit beta 1)
- GNB2 (G protein subunit beta 2)
- SP4 (Sp4 transcription factor)
